Organism: Homo sapiens
Source: Enrichr library GO Molecular Function 2026
Set type: genes annotated to a Gene Ontology molecular function
Resource: http://www.geneontology.org/

Genes (14):
- DCT (dopachrome tautomerase)
- DDT (D-dopachrome tautomerase)
- EBP (EBP cholestenol delta-isomerase)
- ECH1 (enoyl-CoA hydratase 1)
- ECI1 (enoyl-CoA delta isomerase 1)
- ECI2 (enoyl-CoA delta isomerase 2)
- EHHADH (enoyl-CoA hydratase and 3-hydroxyacyl CoA dehydrogenase)
- GSTA1 (glutathione S-transferase alpha 1)
- HSD3B1 (hydroxy-delta-5-steroid dehydrogenase, 3 beta- and steroid delta-isomerase 1)
- HSD3B2 (hydroxy-delta-5-steroid dehydrogenase, 3 beta- and steroid delta-isomerase 2)
- IDI1 (isopentenyl-diphosphate delta isomerase 1)
- IDI2 (isopentenyl-diphosphate delta isomerase 2)
- MIF (macrophage migration inhibitory factor)
- SREBF2 (sterol regulatory element binding transcription factor 2)

Gene list: Intramolecular Oxidoreductase Activity, Transposing C=C Bonds (GO:0016863)
